GPI anchored protein biosynthesis
Sus scrofa, Gene Ontology annotations

Any process leading to the post-translational modification of a protein with a GPI anchor to achieve full functional capacity of the protein.

Identifier: GO:0180046
Parent terms: is a protein maturation
Child terms with annotated genes: GPI anchor biosynthetic process (26); attachment of GPI anchor to protein (5); GPI anchor remodelling (1)
Aspect: biological process
Evidence codes: IBA biological aspect of ancestor; IEA electronic annotation

Genes annotated directly (1):
- PGAP3 (post-GPI attachment to proteins phospholipase 3): involved in, IBA; IEA

Genes annotated directly: involved in, IEA (4):
- GPAA1 (glycosylphosphatidylinositol anchor attachment 1)
- PIGK (phosphatidylinositol glycan anchor biosynthesis class K)
- PIGS (phosphatidylinositol glycan anchor biosynthesis class S)
- PIGU (phosphatidylinositol glycan anchor biosynthesis class U)

Further genes annotated to more specific terms (23):
A0A8W4F6H6, ARV1, DPM1, DPM2, LOC110256448, MPPE1, PGAP2, PGAP4, PIGA, PIGC, PIGF, PIGG, PIGH, PIGL, PIGN, PIGO, PIGP, PIGQ, PIGT, PIGV, PIGW, PIGX, PIGZ
